Organism: Homo sapiens
Source: Human Phenotype Ontology gene annotations

Genes with this phenotype in their diseases (128):
- ACTL6B (actin like 6B): intellectual developmental disorder with severe speech and ambulation defects (OMIM:618470, 2/10)
- ADGRG1 (adhesion G protein-coupled receptor G1): bilateral frontoparietal polymicrogyria (OMIM:606854)
- AHDC1 (AT-hook DNA binding motif containing 1): AHDC1-related intellectual disability - obstructive sleep apnea - mild dysmorphism syndrome (OMIM:615829, 1/1)
- AP5Z1 (adaptor related protein complex 5 subunit zeta 1): hereditary spastic paraplegia 48 (OMIM:613647, 1/2); Autosomal recessive spastic paraplegia type 48 (ORPHA:306511, occasional)
- ASPNAT (aspartate N-acetyltransferase): N-acetylaspartate deficiency (OMIM:614063, 1/1)
- ATCAY (ATCAY kinesin light chain interacting caytaxin): Cerebellar ataxia, Cayman type (ORPHA:94122, frequent); Cayman type cerebellar ataxia (OMIM:601238)
- ATP10A (ATPase phospholipid transporting 10A (putative)): Angelman syndrome due to imprinting defect in 15q11-q13 (ORPHA:411515, occasional)
- BCL11A (BCL11 transcription factor A): Dias-Logan syndrome (OMIM:617101, 2/8)
- BCORL1 (BCL6 corepressor like 1): Shukla-Vernon syndrome (OMIM:301029, 1/5)
- BICD2 (BICD cargo adaptor 2): autosomal dominant childhood-onset proximal spinal muscular atrophy with contractures (OMIM:615290, 7/18)
- CAD (carbamoyl-phosphate synthetase 2, aspartate transcarbamylase, and dihydroorotase): developmental and epileptic encephalopathy, 50 (OMIM:616457, 1/1)
- CAMTA1 (calmodulin binding transcription activator 1): cerebellar dysfunction with variable cognitive and behavioral abnormalities (OMIM:614756, 1/3)
- CARS1 (cysteinyl-tRNA synthetase 1): microcephaly, developmental delay, and brittle hair syndrome (OMIM:618891, 2/4)
- CCDC88C (coiled-coil and HOOK domain protein 88C): spinocerebellar ataxia type 40 (OMIM:616053, 1/2); Spinocerebellar ataxia type 40 (ORPHA:423275, frequent)
- CDK10 (cyclin dependent kinase 10): Al Kaissi syndrome (OMIM:617694, 2/9)
- CERT1 (ceramide transporter 1): intellectual disability, autosomal dominant 34 (OMIM:616351, 1/3)
- CHD3 (chromodomain helicase DNA binding protein 3): Snijders Blok-Campeau syndrome (OMIM:618205, 4/35)
- CLTC (clathrin heavy chain): intellectual developmental disorder, autosomal dominant 56 (OMIM:617854, 1/12)
- COL9A2 (collagen type IX alpha 2 chain): epiphyseal dysplasia, multiple, 2 (OMIM:600204, 1/4)
- COPB2 (coat protein complex I subunit beta 2): osteoporosis, childhood- or juvenile-onset, with developmental delay (OMIM:619884, 2/6)
- COQ2 (coenzyme Q2, polyprenyltransferase): Multiple system atrophy, cerebellar type (ORPHA:227510, frequent)
- CTSA (cathepsin A): brain small vessel disease 6 with leukoencephalopathy (OMIM:621394, 1/1)
- CUL4B (cullin 4B): X-linked intellectual disability, Cabezas type (ORPHA:85293, frequent)
- CWF19L1 (CWF19 like cell cycle control factor 1): autosomal recessive spinocerebellar ataxia 17 (OMIM:616127, 1/1)
- DDX3X (DEAD-box helicase 3 X-linked): X-linked intellectual disability-hypotonia-movement disorder syndrome (ORPHA:457260, frequent); intellectual disability, X-linked 102 (OMIM:300958, 17/38)
- DEAF1 (DEAF1 transcription factor): Intellectual disability-epilepsy-extrapyramidal syndrome (ORPHA:468620, frequent)
- DLAT (dihydrolipoamide S-acetyltransferase): Pyruvate dehydrogenase E2 deficiency (ORPHA:79244, frequent)
- DNAJC12 (DnaJ heat shock protein family (Hsp40) member C12): hyperphenylalaninemia due to DNAJC12 deficiency (OMIM:617384)
- DYRK1A (dual specificity tyrosine phosphorylation regulated kinase 1A): DYRK1A-related intellectual disability syndrome due to 21q22.13q22.2 microdeletion (ORPHA:268261, frequent)
- EBF3 (EBF transcription factor 3): hypotonia, ataxia, and delayed development syndrome (OMIM:617330, 3/3)
- EGR2 (early growth response 2): Charcot-Marie-Tooth disease type 3 (OMIM:145900, 1/1)
- EXT2 (exostosin glycosyltransferase 2): Seizures-scoliosis-macrocephaly syndrome (ORPHA:466926, frequent)
- FBXO22 (F-box protein 22): Tayoun-Maawali syndrome (OMIM:621184, 1/14)
- FEM1B (fem-1 homolog B): neurodevelopmental disorder with behavioral, ear, and skeletal abnormalities (OMIM:621263, 1/1)
- FLVCR1 (FLVCR choline and heme transporter 1): posterior column ataxia-retinitis pigmentosa syndrome (OMIM:609033)
- FNIP1 (folliculin interacting protein 1): immunodeficiency 93 and hypertrophic cardiomyopathy (OMIM:619705, 2/3)
- GALC (galactosylceramidase): Adult Krabbe disease (ORPHA:206448, very rare)
- GBA2 (glucosylceramidase beta 2): Autosomal recessive spastic paraplegia type 46 (ORPHA:320391, occasional)
- GNB2 (G protein subunit beta 2): neurodevelopmental disorder with hypotonia and dysmorphic facies (OMIM:619503, 1/12)
- GPT2 (glutamic--pyruvic transaminase 2): Postnatal microcephaly-infantile hypotonia-spastic diplegia-dysarthria-intellectual disability syndrome (ORPHA:477673, frequent)
- GTF2E2 (general transcription factor IIE subunit 2): trichothiodystrophy 6, nonphotosensitive (OMIM:616943, occasional)
- GTPBP2 (GTP binding protein 2): Jaberi-Elahi syndrome (OMIM:617988, 3/3)
- HACE1 (HECT domain and ankyrin repeat containing E3 ubiquitin protein ligase 1): spastic paraplegia-severe developmental delay-epilepsy syndrome (OMIM:616756)
- HTT (huntingtin): Juvenile Huntington disease (ORPHA:248111, frequent)
- ITPR1 (inositol 1,4,5-trisphosphate receptor type 1): spinocerebellar ataxia type 29 (OMIM:117360, 2/2); spinocerebellar ataxia type 15/16 (OMIM:606658, 2/2)
- KCND3 (potassium voltage-gated channel subfamily D member 3): Spinocerebellar ataxia type 19/22 (ORPHA:98772, occasional)
- KMT2A (lysine methyltransferase 2A): Wiedemann-Steiner syndrome (OMIM:605130)
- MAB21L1 (mab-21 like 1): Cerebello-oculo-facio-genital syndrome (ORPHA:495875, frequent)
- MAN1B1 (mannosidase alpha class 1B member 1): MAN1B1-CDG (ORPHA:397941, occasional)
- MAP1B (microtubule associated protein 1B): periventricular nodular heterotopia 9 (OMIM:618918, 1/1)
- MECP2 (methyl-CpG binding protein 2): X-linked intellectual disability-psychosis-macroorchidism syndrome (ORPHA:3077, occasional)
- MED12 (mediator complex subunit 12): FG syndrome type 1 (ORPHA:93932, frequent)
- MPV17 (mitochondrial inner membrane protein MPV17): mitochondrial DNA depletion syndrome 6 (hepatocerebral type) (OMIM:256810, 1/6)
- MPZ (myelin protein zero): Charcot-Marie-Tooth disease type 3 (OMIM:145900, 1/1)
- MTTP (microsomal triglyceride transfer protein): Abetalipoproteinemia (ORPHA:14, occasional)
- NBEA (neurobeachin): neurodevelopmental disorder with or without early-onset generalized epilepsy (OMIM:619157, 6/24)
- NDUFAF2 (NADH:ubiquinone oxidoreductase complex assembly factor 2): mitochondrial complex I deficiency, nuclear type 10 (OMIM:618233, 1/1)
- NKX2-1 (NK2 homeobox 1): brain-lung-thyroid syndrome (OMIM:610978, 2/2)
- NRXN1 (neurexin 1): Pitt-Hopkins-like syndrome 2 (OMIM:614325, occasional)
- NSUN2 (NOP2/Sun RNA methyltransferase 2): intellectual developmental disorder, autosomal recessive 5 (OMIM:611091, 2/3)
- OCA2 (OCA2 melanosomal transmembrane protein): Angelman syndrome due to maternal 15q11q13 deletion (ORPHA:98794, occasional)
- PACS2 (phosphofurin acidic cluster sorting protein 2): developmental and epileptic encephalopathy, 66 (OMIM:618067, 2/14)
- PEX5 (peroxisomal biogenesis factor 5): rhizomelic chondrodysplasia punctata type 5 (OMIM:616716, 1/4)
- PIEZO2 (piezo type mechanosensitive ion channel component 2): arthrogryposis, distal, with impaired proprioception and touch (OMIM:617146)
- PIGL (phosphatidylinositol glycan anchor biosynthesis class L): CHIME syndrome (OMIM:280000)
- PLP1 (proteolipid protein 1): Pelizaeus-Merzbacher spectrum disorder (OMIM:312080, 1/1)
- PMP22 (peripheral myelin protein 22): Charcot-Marie-Tooth disease type 3 (OMIM:145900, 1/1)
- POLG (DNA polymerase gamma, catalytic subunit): sensory ataxic neuropathy, dysarthria, and ophthalmoparesis (OMIM:607459)
- PPFIA3 (PPFI scaffold protein A3): PPFIA3-related neurodevelopmental disorder (OMIM:621122, 1/3)
- PPM1D (protein phosphatase, Mg2+/Mn2+ dependent 1D): intellectual developmental disorder with gastrointestinal difficulties and high pain threshold (OMIM:617450, 5/10)
- PPP1R15B (protein phosphatase 1 regulatory subunit 15B): Primary microcephaly-mild intellectual disability-young-onset diabetes syndrome (ORPHA:391408, occasional)
- PRDM13 (PR/SET domain 13): cerebellar dysfunction, impaired intellectual development, and hypogonadotropic hypogonadism (OMIM:619761, 3/3)
- PRX (periaxin): Charcot-Marie-Tooth disease type 4F (OMIM:614895); Charcot-Marie-Tooth disease type 3 (OMIM:145900, 1/1)
- PURA (purine rich element binding protein A): PURA-related severe neonatal hypotonia-seizures-encephalopathy syndrome due to a point mutation (ORPHA:438216, occasional); PURA-related severe neonatal hypotonia-seizures-encephalopathy syndrome due to a point mutation (OMIM:616158, occasional)
- RAB11B (RAB11B, member RAS oncogene family): neurodevelopmental disorder with ataxic gait, absent speech, and decreased cortical white matter (OMIM:617807, 3/3)
- RAB3A (RAB3A, member RAS oncogene family): Spinocerebellar ataxia 52 (OMIM:621535, 8/8)
- RAI1 (retinoic acid induced 1): PMP22-RAI1 contiguous gene duplication syndrome (ORPHA:477817, occasional)
- RBM10 (RNA binding motif protein 10): TARP syndrome (ORPHA:2886, occasional)
- RFX7 (regulatory factor X7): intellectual developmental disorder, autosomal dominant 71, with behavioral abnormalities (OMIM:620330, 1/14)
- RLIM (ring finger protein, LIM domain interacting): intellectual disability, X-linked 61 (OMIM:300978)
- RNASEH1 (ribonuclease H1): progressive external ophthalmoplegia with mitochondrial DNA deletions, autosomal recessive 2 (OMIM:616479, 1/4)
- RNF113A (ring finger protein 113A): trichothiodystrophy 5, nonphotosensitive (OMIM:300953, 2/2)
- RNU12 (RNA, U12 small nuclear): autosomal recessive spinocerebellar ataxia 33 (OMIM:620208, 6/6); Congenital cerebellar ataxia due to RNU12 mutation (ORPHA:512260, frequent)
- RNU2-2 (RNA, U2 small nuclear 2): developmental and epileptic encephalopathy 119 (OMIM:621304, 8/15)
- RNU4-2 (RNA, U4 small nuclear 2): neurodevelopmental disorder with hypotonia, brain anomalies, distinctive facies, and absent language (OMIM:620851, 1/49)
- RNU6ATAC (RNA, U6atac small nuclear): Mendez-Johnson immunoneurologic syndrome (OMIM:621585, 1/1)
- SATB2 (SATB homeobox 2): SATB2-associated syndrome due to a chromosomal rearrangement (ORPHA:251028, occasional); chromosome 2q32-q33 deletion syndrome (OMIM:612313)
- SEL1L (SEL1L adaptor subunit of SYVN1 ubiquitin ligase): progressive ataxia absent speech neurodevelopmental disorder with poor growth and dysmorphic facies (OMIM:621067, 5/5)
- SGCB (sarcoglycan beta): Beta-sarcoglycan-related limb-girdle muscular dystrophy R4 (ORPHA:119, frequent)
- SGCG (sarcoglycan gamma): Gamma-sarcoglycan-related limb-girdle muscular dystrophy R5 (ORPHA:353, frequent)
- SHANK3 (SH3 and multiple ankyrin repeat domains 3): Phelan-McDermid syndrome (OMIM:606232, frequent)
- SIM1 (SIM bHLH transcription factor 1): 6q16 microdeletion syndrome (ORPHA:171829, occasional)
- SLC6A8 (solute carrier family 6 member 8): creatine transporter deficiency (OMIM:300352, 1/3)
- SLC9A7 (solute carrier family 9 member A7): intellectual developmental disorder, X-linked 108 (OMIM:301024, 1/5)
- SMS (spermine synthase): intellectual developmental disorder, X-linked, syndromic, Snyder-Robinson type (OMIM:309583)
- SNRPN (small nuclear ribonucleoprotein polypeptide N): Angelman syndrome due to imprinting defect in 15q11-q13 (ORPHA:411515, occasional)
- SNX14 (sorting nexin 14): Intellectual disability-coarse face-macrocephaly-cerebellar hypotrophy syndrome (ORPHA:397709, frequent)
- SPTAN1 (spectrin alpha, non-erythrocytic 1): neuronopathy, distal hereditary motor, autosomal dominant 11 (OMIM:620528, 1/1)
- SPTBN1 (spectrin beta, non-erythrocytic 1): developmental delay, impaired speech, and behavioral abnormalities (OMIM:619475, 1/29)
- SPTBN2 (spectrin beta, non-erythrocytic 2): spinocerebellar ataxia type 5 (OMIM:600224, 1/1)
- SRCAP (Snf2 related CREBBP activator protein): Floating-Harbor syndrome (ORPHA:2044, occasional)
- TBC1D23 (TBC1 domain family member 23): pontocerebellar hypoplasia, type 11 (OMIM:617695)
- TBP (TATA-box binding protein): spinocerebellar ataxia type 17 (OMIM:607136)
- THRA (thyroid hormone receptor alpha): congenital nongoitrous hypothyroidism 6 (OMIM:614450)
- TINF2 (TERF1 interacting nuclear factor 2): Revesz syndrome (OMIM:268130, 1/1)
- TKFC (triokinase and FMN cyclase): triokinase and FMN cyclase deficiency syndrome (OMIM:618805)
- TM2D3 (TM2 domain containing 3): neurocardiorenal malformation syndrome (OMIM:621379, 1/1)
- TMEM106B (transmembrane protein 106B): leukodystrophy, hypomyelinating, 16 (OMIM:617964)
- TMEM222 (transmembrane protein 222): neurodevelopmental disorder with motor and speech delay and behavioral abnormalities (OMIM:619470, 5/12)
- TOP3A (DNA topoisomerase III alpha): progressive external ophthalmoplegia with mitochondrial DNA deletions, autosomal recessive 5 (OMIM:618098, 1/1)
- TPP1 (tripeptidyl peptidase 1): Childhood-onset autosomal recessive slowly progressive spinocerebellar ataxia (ORPHA:284324, frequent)
- TPR (translocated promoter region, nuclear basket protein): intellectual developmental disorder, autosomal recessive 79 (OMIM:620393, 1/2)
- TRAPPC6B (trafficking protein particle complex subunit 6B): neurodevelopmental disorder with microcephaly, epilepsy, and brain atrophy (OMIM:617862, 4/6)
- TRIM2 (tripartite motif containing 2): Charcot-Marie-Tooth disease type 2R (OMIM:615490)
- TRMT10A (tRNA methyltransferase 10A): Primary microcephaly-mild intellectual disability-young-onset diabetes syndrome (ORPHA:391408, occasional)
- TRPV4 (transient receptor potential cation channel subfamily V member 4): scapuloperoneal spinal muscular atrophy, autosomal dominant (OMIM:181405)
- TWNK (twinkle mtDNA helicase): sensory ataxic neuropathy, dysarthria, and ophthalmoparesis (OMIM:607459)
- UBE3A (ubiquitin protein ligase E3A): Angelman syndrome due to maternal 15q11q13 deletion (ORPHA:98794, occasional); Angelman syndrome due to paternal uniparental disomy of chromosome 15 (ORPHA:98795, occasional); Angelman syndrome (OMIM:105830, very frequent); 2 more
- UROC1 (urocanate hydratase 1): urocanic aciduria (OMIM:276880, 1/1); Urocanic aciduria (ORPHA:210128, very frequent)
- VCP (valosin containing protein): Autosomal dominant Charcot-Marie-Tooth disease type 2Y (ORPHA:435387, occasional)
- VLDLR (very low density lipoprotein receptor): cerebellar ataxia, impaired intellectual development, and dysequilibrium syndrome 1 (OMIM:224050)
- WASF1 (WASP family member 1): neurodevelopmental disorder with absent language and variable seizures (OMIM:618707, 3/4)
- WDR26 (WD repeat domain 26): Intellectual disability-seizures-abnormal gait-facial dysmorphism syndrome (ORPHA:513456, occasional); Skraban-Deardorff syndrome (OMIM:617616)
- WDR81 (WD repeat domain 81): cerebellar ataxia, impaired intellectual development, and dysequilibrium syndrome 2 (OMIM:610185, 1/2)
- XRCC4 (X-ray repair cross complementing 4): short stature, microcephaly, and endocrine dysfunction (OMIM:616541)
- YWHAG (tyrosine 3-monooxygenase/tryptophan 5-monooxygenase activation protein gamma): developmental and epileptic encephalopathy, 56 (OMIM:617665)
- ZEB2 (zinc finger E-box binding homeobox 2): Mowat-Wilson syndrome due to a ZEB2 point mutation (ORPHA:261552, frequent); Mowat-Wilson syndrome due to monosomy 2q22 (ORPHA:261537, frequent)
- ZSWIM6 (zinc finger SWIM-type containing 6): neurodevelopmental disorder with movement abnormalities, abnormal gait, and autistic features (OMIM:617865)

Phenotype: Broad-based gait
An abnormal gait pattern in which persons stand and walk with their feet spaced widely apart. This is often a component of cerebellar ataxia.
Identifier: HP:0002136
Synonyms: Broad based gait; Wide based gait; Wide based walk; Wide-based gait
Parent terms: is a Gait disturbance
